Organism: Danio rerio
Source: Gene Ontology annotations
Aspect: molecular function
Evidence codes: IBA biological aspect of ancestor; IEA electronic annotation

Genes annotated directly (2):
- dgat2: enables, IEA
- mogat2: enables, IBA

GO term: 2-acylglycerol O-acyltransferase activity
Catalysis of the reaction: acyl-CoA + 2-acylglycerol = CoA + diacylglycerol.
Identifier: GO:0003846
Parent terms: is a acylglycerol O-acyltransferase activity
